# positive regulation of nucleocytoplasmic transport

Organism: Rattus norvegicus
Source: Gene Ontology annotations
Aspect: biological process
Evidence codes: IEA electronic annotation; ISO sequence orthology

Any process that activates or increases the frequency, rate or extent of the directed movement of substances between the nucleus and the cytoplasm.

Genes annotated directly (2):
- Nedd4 (NEDD4 E3 ubiquitin protein ligase): involved in, ISO
- Tpr (translocated promoter region, nuclear basket protein): involved in, IEA

Further genes annotated to more specific terms (76):
Akap5, Akt1, Anp32b, Bag3, Brca1, Camk1, Camk4, Cdh1, Cdk1, Chp2, Cpsf6, Ctdspl2, Dhx9, Dmap1, Ect2, Efcab7, Emd, Ep300, Fam170a, Flna, Gas6, Gli3, Gper1, Gsk3b, Hcls1,
Hdac3, Hsp90aa1, Hsp90ab1, Hyal2, Il6, Ipo5, Jak2, Jup, Khdrbs1, Lep, Mapk1, Mapk14, Mavs, Mdm2, Mllt6, Ncbp2, Nrde2, Nutf2, Pik3r1, Pik3r2, Ppm1a, Prkaca, Prkcd, Prkcq, Prkd1,
Prpf4b, Ptgs2, Ptpn22, Ptpn5, Ran, Rapgef3, Rbm22, Riok2, Sfn, Shh, Sirt6, Smo, Tardbp, Tek, Tgfb1, Tnfrsf1a, Trim28, Uaca, Ubr5, Wipf1, Xbp1, Xpo4, Ywhae, Zc3h12a, Zic1,
Zpr1

Identifier: GO:0046824
Synonyms: up regulation of nucleocytoplasmic transport; up-regulation of nucleocytoplasmic transport; upregulation of nucleocytoplasmic transport
Parent terms: is a positive regulation of intracellular transport; is a regulation of nucleocytoplasmic transport
Regulates: positively regulates nucleocytoplasmic transport
Child terms with annotated genes: positive regulation of protein import into nucleus (53); positive regulation of protein export from nucleus (23); positive regulation of RNA export from nucleus (5); positive regulation of ribosomal subunit export from nucleus (1)
